Compound: PD083404
Species: Homo sapiens
Database: Probes & Drugs

Targets (7):
- ABL1 (ABL proto-oncogene 1, non-receptor tyrosine kinase): biochemical pActivity 8.59
- EGFR (epidermal growth factor receptor): biochemical pActivity 6.82
- FGFR1 (fibroblast growth factor receptor 1): biochemical pActivity 6.75
- MAPK14 (mitogen-activated protein kinase 14): biochemical pActivity 6.73
- PDGFRA (platelet derived growth factor receptor alpha): biochemical pActivity 7.12
- PDGFRB (platelet derived growth factor receptor beta): biochemical pActivity 6.39
- SRC (SRC proto-oncogene, non-receptor tyrosine kinase): biochemical pActivity 7.37
